Organism: Homo sapiens
Source: Enrichr library Tabula Sapiens
Set type: marker genes of a cell type
Resource: https://tabula-sapiens-portal.ds.czbiohub.org/

Genes (100):
- HLA-B (major histocompatibility complex, class I, B)
- RPL15 (ribosomal protein L15)
- BTG1 (BTG anti-proliferation factor 1)
- RPS3 (ribosomal protein S3)
- RPL27A (ribosomal protein L27a)
- NACA (nascent polypeptide associated complex subunit alpha)
- RPS2 (ribosomal protein S2)
- UBA52 (ubiquitin A-52 residue ribosomal protein fusion product 1)
- TSC22D3 (TSC22 domain family member 3)
- RPL28 (ribosomal protein L28)
- MT-ND2 (mitochondrially encoded NADH dehydrogenase 2)
- RPS24 (ribosomal protein S24)
- RPL29 (ribosomal protein L29)
- RPS6 (ribosomal protein S6)
- HSP90AA1 (heat shock protein 90 alpha family class A member 1)
- PTMA (prothymosin alpha)
- RPL19 (ribosomal protein L19)
- MT-CO2 (mitochondrially encoded cytochrome c oxidase II)
- RPS7 (ribosomal protein S7)
- RPL8 (ribosomal protein L8)
- H3-3B (H3.3 histone B)
- MT-CYB (mitochondrially encoded cytochrome b)
- RACK1 (receptor for activated C kinase 1)
- HLA-C (major histocompatibility complex, class I, C)
- CD69 (CD69 molecule)
- RPL5 (ribosomal protein L5)
- RPS19 (ribosomal protein S19)
- RPL30 (ribosomal protein L30)
- RPS15A (ribosomal protein S15a)
- RPS27 (ribosomal protein S27)
- CCL5 (C-C motif chemokine ligand 5)
- RPL11 (ribosomal protein L11)
- RPS9 (ribosomal protein S9)
- MT-CO1 (mitochondrially encoded cytochrome c oxidase I)
- RPSA (ribosomal protein SA)
- RPS18 (ribosomal protein S18)
- RPL36 (ribosomal protein L36)
- RPLP1 (ribosomal protein lateral stalk subunit P1)
- EEF1A1 (eukaryotic translation elongation factor 1 alpha 1)
- RPL41 (ribosomal protein L41)
- RPS23 (ribosomal protein S23)
- RPS8 (ribosomal protein S8)
- JUND (JunD proto-oncogene, AP-1 transcription factor subunit)
- EIF1 (eukaryotic translation initiation factor 1)
- RPL3 (ribosomal protein L3)
- RPL38 (ribosomal protein L38)
- RPL37 (ribosomal protein L37)
- RPS16 (ribosomal protein S16)
- RPL21 (ribosomal protein L21)
- RPL26 (ribosomal protein L26)
- RPS28 (ribosomal protein S28)
- RPL18 (ribosomal protein L18)
- RPS25 (ribosomal protein S25)
- RPS3A (ribosomal protein S3A)
- SRGN (serglycin)
- RPL37A (ribosomal protein L37a)
- CCL4 (C-C motif chemokine ligand 4)
- RPL18A (ribosomal protein L18a)
- RPL13A (ribosomal protein L13a)
- HLA-E (major histocompatibility complex, class I, E)
- RPS27A (ribosomal protein S27a)
- RPL9 (ribosomal protein L9)
- TMSB10 (thymosin beta 10)
- RPL14 (ribosomal protein L14)
- HLA-A (major histocompatibility complex, class I, A)
- RPS14 (ribosomal protein S14)
- RPL39 (ribosomal protein L39)
- RPL32 (ribosomal protein L32)
- RPL23A (ribosomal protein L23a)
- RPL12 (ribosomal protein L12)
- MT-ATP6 (mitochondrially encoded ATP synthase 6)
- FOS (Fos proto-oncogene, AP-1 transcription factor subunit)
- ZFP36L2 (ZFP36 like 2 zinc finger CCCH-type)
- TXNIP (thioredoxin interacting protein)
- DNAJB1 (DnaJ heat shock protein family (Hsp40) member B1)
- RPL10A (ribosomal protein L10a)
- RPL35A (ribosomal protein L35a)
- MT-ND1 (mitochondrially encoded NADH dehydrogenase 1)
- RPL35 (ribosomal protein L35)
- JUN (Jun proto-oncogene, AP-1 transcription factor subunit)
- RPLP2 (ribosomal protein lateral stalk subunit P2)
- KLF2 (KLF transcription factor 2)
- RPS26 (ribosomal protein S26)
- RPS15 (ribosomal protein S15)
- TMSB4X (thymosin beta 4 X-linked)
- RPL7A (ribosomal protein L7a)
- TPT1 (tumor protein, translationally-controlled 1)
- B2M (beta-2-microglobulin)
- RPS29 (ribosomal protein S29)
- RPL34 (ribosomal protein L34)
- RPS20 (ribosomal protein S20)
- RPS21 (ribosomal protein S21)
- RPS4X (ribosomal protein S4 X-linked)
- FAU (FAU ubiquitin like and ribosomal protein S30 fusion)
- MT-CO3 (mitochondrially encoded cytochrome c oxidase III)
- RPS13 (ribosomal protein S13)
- MT-ND4 (mitochondrially encoded NADH dehydrogenase 4)
- MT-ND3 (mitochondrially encoded NADH dehydrogenase 3)
- CXCR4 (C-X-C motif chemokine receptor 4)
- RPL6 (ribosomal protein L6)

Set: Lymph Node-cd8-positive, Alpha-Beta Memory T Cell
